Relations of Homo sapiens CA3 in curated interaction databases, through Pathway Commons

CA3 interacts with BAG3 (BioGRID) [PMID 23824909]; HPCAL1 (IntAct/BioGRID) [PMID 32296183]; HSD17B10 (BioGRID) [PMID 33961781]; LXN (IntAct/BioGRID) [PMID 32296183]; MECOM (BioGRID) [PMID 33961781]; RAF1 (BioGRID) [PMID 36244648]; SRC (BioGRID) [PMID 16099843]; TMEM120A (BioGRID) [PMID 33961781].